Structure: lamina propria of pelvic urethra of female
Species: Mus musculus
Database: Alliance of Genome Resources curated wild-type expression
Description: The lamina propria of pelvic urethra of female (lplur) (syn: peri-epithelial mesenchymal layer of pelvic urethra of female, sub-epithelial mesenchymal layer of pelvic urethra of female) (TS:25-TS:28) is the thin mesenchymal/fibroblastic/stromal cell layer of the pelvic urethra located immediately adjacent to the epithelium, between the epithelium and the muscularis mucosa. Contains connective tissue, marked by pro-collagen. Marked by Snai1, Bmp2 and Foxf1a mRNA at E17. Foxf1a is a marker present in both lamina propria and submucosa of pelvic urethra at E17. Subdivided into dorsal and ventral.
Identifier: EMAPA:36110
Parent terms: part of mesenchymal layer of pelvic urethra of female
Child terms with annotated genes: lamina propria of dorsal pelvic urethra of female (37); lamina propria of ventral pelvic urethra of female (36)
Aspect: anatomical structure

Genes expressed here (19):
- Adgre1 (adhesion G protein-coupled receptor E1): (TS25, RNA in situ) PMID:21905163
- Axin2 (axin 2): (TS25, RNA in situ) PMID:21936019; (TS25, knock-in reporter) PMID:21936019
- Bmp2 (bone morphogenetic protein 2): (TS25, RNA in situ) PMID:21905163
- Dnmt1 (DNA methyltransferase 1): (TS25, RNA in situ) PMID:23920106
- Dnmt3a (DNA methyltransferase 3A): (TS25, RNA in situ) PMID:23920106
- Dnmt3b (DNA methyltransferase 3B): (TS25, RNA in situ) PMID:23920106
- Foxf1 (forkhead box F1): (TS25, RNA in situ) PMID:21905163
- Frzb (frizzled-related protein): (TS25, RNA in situ) PMID:21905163
- Hs6st2 (heparan sulfate 6-O-sulfotransferase 2): (TS25, RNA in situ) PMID:23074159
- Mbd4 (methyl-CpG binding domain protein 4): (TS25, RNA in situ) PMID:23920106
- Pms2 (PMS1 homolog2, mismatch repair system component): (TS28, RNA in situ) PMID:23920106; (TS25, RNA in situ) PMID:23920106
- Rspo1 (R-spondin 1): (TS25, RNA in situ) PMID:21936019
- Rspo4 (R-spondin 4): (TS25, RNA in situ) PMID:21936019
- Smug1 (single-strand selective monofunctional uracil DNA glycosylase): (TS28, RNA in situ) PMID:23920106
- Snai1 (snail family zinc finger 1): (TS25, RNA in situ) PMID:21905163
- Tet1 (tet methylcytosine dioxygenase 1): (TS25, RNA in situ) PMID:23920106; (TS28, RNA in situ) PMID:23920106
- Tet2 (tet methylcytosine dioxygenase 2): (TS25, RNA in situ) PMID:23920106; (TS28, RNA in situ) PMID:23920106
- Wnt11 (WNT family member 11): (TS25, RNA in situ) PMID:21936019
- Wnt5a (WNT family member 5A): (TS25, RNA in situ) PMID:21936019

Further genes annotated to more specific terms (30):
- Kdm1a (lysine (K)-specific demethylase 1A)
- Lef1 (lymphoid enhancer binding factor 1)
- Jag1 (jagged 1)
- Pelo (pelota mRNA surveillance and ribosome rescue factor)
- Ddr2 (discoidin domain receptor family, member 2)
- Pdgfrb (platelet derived growth factor receptor, beta polypeptide)
- Wnt2 (WNT family member 2)
- Mbd2 (methyl-CpG binding domain protein 2)
- Zeb2 (zinc finger E-box binding homeobox 2)
- Mif (macrophage migration inhibitory factor (glycosylation-inhibiting factor))
- Twist2 (twist basic helix-loop-helix transcription factor 2)
- Actg2 (actin, gamma 2, smooth muscle, enteric)
- Fzd7 (frizzled class receptor 7)
- Rnf187 (ring finger protein 187)
- Cd44 (CD44 antigen)
- Crabp1 (cellular retinoic acid binding protein I)
- Gata2 (GATA binding protein 2)
- Acta2 (actin alpha 2, smooth muscle, aorta)
- Twist1 (twist basic helix-loop-helix transcription factor 1)
- Wnt3a (WNT family member 3A)
- Ror1 (receptor tyrosine kinase-like orphan receptor 1)
- Wnt4 (WNT family member 4)
- Etv1 (ets variant 1)
- Fgf9 (fibroblast growth factor 9)
- Snai2 (snail family zinc finger 2)
- Elf3 (E74-like factor 3)
- Wnt2b (wingless-type MMTV integration siteWNT)
- Wnt5b (WNT family member 5B)
- Wnt9a (WNT family member 9A)
- Itga4 (integrin alpha 4)
